Gene list: oxidoreductase activity, acting on the CH-CH group of donors, quinone or related compound as acceptor (GO:0016635)
Species: Caenorhabditis elegans
Database: WormEnrichr library Coexpression Predicted GO Molecular Function 2018
Set type: genes predicted for the term from their co-expression with genes already linked to it

Genes (199):
aat-4, aat-6, abce-1, abhd-3.2, AC3.5, acaa-2, acox-1.2, acox-1.4, adk-1, ads-1, aldo-1, alh-1, alh-6, amt-4, anmt-2, apy-1, aqp-7, aqp-8, asb-2, asg-2, asp-1, asp-2, asp-3, asp-5, atad-3,
bca-2, bcat-1, C14H10.3, C18B2.5, C26B9.5, C45E5.1, C46G7.1, cah-4, cept-1, coq-8, cpr-4, cpr-5, cpr-8, cra-1, cri-3, csq-1, ctsa-2, ctsa-3.1, ctsa-4.1, cyn-1, cyn-3, daf-22, daf-31, dhcr-24, dhs-3,
dnpp-1, dpyd-1, ech-5, ech-7, eelo-2, eif-3.H, elo-1, elo-2, elo-3, elo-6, eppl-1, etfa-1, exc-15, F09E5.3, F32H5.1, F35C8.5, F56F10.1, F58F12.1, fars-1, fars-3, fum-1, gba-1, gcst-1, ges-1, gfm-1,
gldc-1, glt-1, gly-5, gly-8, got-1.2, got-2.2, gsnl-1, gst-36, gsy-1, gta-1, haao-1, haf-4, haf-6, haf-9, hpd-1, hrg-4, hrg-7, hsd-3, hyl-2, ipgm-1, ivd-1, K12H4.7, kat-1, lev-11, ltah-1.2,
M04B2.4, mai-2, mct-3, mdh-1, mdh-2, men-1, mev-1, mpc-1, mpc-2, mppa-1, mppb-1, mrpl-11, mrpl-39, mtss-1, mup-2, mxl-3, nas-37, nduf-9, ndus-8, nhx-2, nhx-8, nkb-3, nstp-2, nstp-4, nuo-5,
oatr-1, ola-1, pas-7, pcp-1, pcp-2, pcp-3, pcp-4, pept-1, pfn-2, pgk-1, pgp-3, pmt-2, pph-5, prdh-1, R07E3.1, rack-1, rhr-1, rpl-13, rpl-18, rpl-30, rpl-35, rps-14, rps-3, rps-5, sec-23,
set-27, slc-36.2, smd-1, sod-2, spg-7, spl-1, srf-3, swt-7, T02H6.11, T06A4.3, T10F2.2, T10H10.2, T16G12.1, tba-4, timm-23, tnt-2, tpi-1, tsn-1, tufm-1, tufm-2, uba-5, ucr-1, ugt-12, ugt-16, ugt-17,
ugt-21, ugt-48, umps-1, unc-54, vha-11, vha-12, vha-16, vha-4, vha-6, vha-9, wah-1, wars-1, Y16B4A.2, Y22D7AL.10, Y32F6A.4, Y39G8B.1, Y47G6A.19, Y53G8AR.8, Y71G12B.17, Y7A5A.1, ZC434.9, zip-3, zmp-3, zyx-1
